linear polyubiquitin binding (GO:1990450)
Homo sapiens, miEAA, GO Annotations indirect mature

microRNAs (98):
- hsa-miR-103a-3p
- hsa-miR-107
- hsa-miR-10a-5p
- hsa-miR-1226-5p
- hsa-miR-1250-3p
- hsa-miR-1284
- hsa-miR-1295b-3p
- hsa-miR-1305
- hsa-miR-1321
- hsa-miR-143-3p
- hsa-miR-153-5p
- hsa-miR-15a-5p
- hsa-miR-15b-5p
- hsa-miR-16-5p
- hsa-miR-1827
- hsa-miR-185-5p
- hsa-miR-1910-3p
- hsa-miR-195-5p
- hsa-miR-2054
- hsa-miR-2682-5p
- hsa-miR-3150b-3p
- hsa-miR-3162-5p
- hsa-miR-329-3p
- hsa-miR-335-3p
- hsa-miR-338-5p
- hsa-miR-342-3p
- hsa-miR-34a-5p
- hsa-miR-34b-5p
- hsa-miR-362-3p
- hsa-miR-3671
- hsa-miR-3914
- hsa-miR-3929
- hsa-miR-3941
- hsa-miR-424-5p
- hsa-miR-4306
- hsa-miR-4320
- hsa-miR-4478
- hsa-miR-449c-5p
- hsa-miR-4510
- hsa-miR-4524a-5p
- hsa-miR-4524b-5p
- hsa-miR-4635
- hsa-miR-4644
- hsa-miR-4649-3p
- hsa-miR-4709-3p
- hsa-miR-4722-5p
- hsa-miR-4731-3p
- hsa-miR-4739
- hsa-miR-4756-5p
- hsa-miR-4784
- hsa-miR-4789-3p
- hsa-miR-4789-5p
- hsa-miR-4801
- hsa-miR-485-5p
- hsa-miR-488-5p
- hsa-miR-497-5p
- hsa-miR-503-5p
- hsa-miR-513b-5p
- hsa-miR-545-3p
- hsa-miR-548au-3p
- hsa-miR-5580-3p
- hsa-miR-5582-5p
- hsa-miR-5589-3p
- hsa-miR-5696
- hsa-miR-579-3p
- hsa-miR-599
- hsa-miR-603
- hsa-miR-607
- hsa-miR-6127
- hsa-miR-6129
- hsa-miR-6130
- hsa-miR-6133
- hsa-miR-646
- hsa-miR-6500-3p
- hsa-miR-6511a-5p
- hsa-miR-664b-3p
- hsa-miR-665
- hsa-miR-6731-5p
- hsa-miR-6746-5p
- hsa-miR-6758-5p
- hsa-miR-6760-5p
- hsa-miR-6771-5p
- hsa-miR-6808-5p
- hsa-miR-6838-5p
- hsa-miR-6856-5p
- hsa-miR-6873-5p
- hsa-miR-6878-5p
- hsa-miR-6884-5p
- hsa-miR-6893-5p
- hsa-miR-708-5p
- hsa-miR-7160-5p
- hsa-miR-8056
- hsa-miR-8085
- hsa-miR-8485
- hsa-miR-875-5p
- hsa-miR-887-3p
- hsa-miR-892b
- hsa-miR-940
